beta-catenin destruction complex assembly
Rattus norvegicus, Gene Ontology annotations

The aggregation, arrangement and bonding together of a set of components to form a beta-catenin destruction complex.

Identifier: GO:1904885
Synonyms: APC-Axin-1-beta-catenin complex assembly; APC-Axin-1-beta-catenin complex formation; Axin-APC-beta-catenin-GSK3B complex assembly; Axin-APC-beta-catenin-GSK3B complex formation; BDC assembly; BDC formation
Parent terms: is a protein-containing complex assembly
Aspect: biological process
Evidence codes: ISO sequence orthology

Genes annotated directly (1):
- Axin1 (axin 1): involved in, ISO
